O-palmitoyltransferase activity
Bos taurus, Gene Ontology annotations

Catalysis of the transfer of a palmitoyl group to an oxygen atom on the acceptor molecule.

Identifier: GO:0016416
Parent terms: is a palmitoyltransferase activity
Child terms with annotated genes: carnitine O-palmitoyltransferase activity (3)
Aspect: molecular function
Evidence codes: IEA electronic annotation

Genes annotated directly (1):
- LRAT (lecithin retinol acyltransferase): enables, IEA

Further genes annotated to more specific terms (3):
CPT1A CPT2 CPT1B
